# Positive Regulation of Sodium Ion Transport (GO:0010765)

Organism: Homo sapiens
Source: Enrichr library GO Biological Process 2026
Set type: genes annotated to a Gene Ontology biological process
Resource: http://www.geneontology.org/

Genes (14):
SCN4B, SCN1B, PRSS8, SCN2B, ANK3, AHCYL1, GPD1L, PKP2, NOS1, NKX2-5, SCN3B, WNK3, CNKSR3, SCN5A
